KIFC3
Homo sapiens, miEAA, miRTarBase mature

microRNAs (8):
hsa-miR-6865-3p, hsa-miR-26b-5p, hsa-miR-7108-3p, hsa-miR-5193, hsa-miR-4258, hsa-miR-4667-3p, hsa-miR-4691-5p, hsa-miR-6792-3p
